GO term: demethylase activity
Species: Danio rerio
Database: Gene Ontology annotations
Description: Catalysis of the removal of a methyl group from a substrate.
Identifier: GO:0032451
Parent terms: is a catalytic activity
Child terms with annotated genes: sterol 14-demethylase activity (1); DNA demethylase activity (5); oxidative RNA demethylase activity (3); protein demethylase activity (25)
Aspect: molecular function
Evidence codes: IBA biological aspect of ancestor

Genes annotated directly (2):
- alkbh4 (alkB homolog 4, lysine demethylase): enables, IBA
- mmachc (metabolism of cobalamin associated C): enables, IBA

Further genes annotated to more specific terms (31):
- kdm7ab (lysine demethylase 7A b)
- kdm6al (lysine (K)-specific demethylase 6A, like)
- tet2 (tet methylcytosine dioxygenase 2)
- jmjd6 (jumonji domain containing 6, arginine demethylase and lysine hydroxylase)
- kdm1a (lysine demethylase 1a)
- alkbh5 (alkB homolog 5, RNA demethylase)
- kdm6a (lysine demethylase 6A)
- fto (FTO alpha-ketoglutarate dependent dioxygenase)
- riox1 (ribosomal oxygenase 1)
- kdm4ab (lysine demethylase 4A b)
- kdm7aa (lysine demethylase 7A a)
- kdm4aa (lysine demethylase 4A a)
- kdm2ab (lysine demethylase 2A b)
- kdm8 (lysine demethylase 8)
- kdm3b (lysine demethylase 3B)
- kdm5a (lysine demethylase 5A)
- kdm6ba (lysine demethylase 6Ba)
- alkbh3 (alkB homolog 3, alpha-ketoglutarate dependent dioxygenase)
- kdm1b (lysine demethylase 1B)
- jmjd1cb (jumonji domain containing 1Cb)
- alkbh2 (alkB homolog 2, alpha-ketoglutarate dependent dioxygenase)
- kdm2aa (lysine demethylase 2A a)
- kdm5bb (lysine demethylase 5Bb)
- cyp51a1 (cytochrome P450 family 51 subfamily A member 1)
- phf8 (PHD finger protein 8)
- kdm5ba (lysine demethylase 5Ba)
- kdm6bb (lysine demethylase 6B b)
- kdm5c (lysine demethylase 5C)
- jmjd1ca (jumonji domain containing 1Ca)
- phf2 (PHD finger protein 2)
- kdm2bb (lysine demethylase 2B b)
